Organism: Homo sapiens
Source: KEA3, STRING library
Content: functional partners from STRING

Associated proteins (1112):
AZI2, ETNK2, RPGRIP1L, MINDY3, PARD6B, CBL, CSNK1A1L, ARL5C, GDF15, UBE2S, TSSK1B, NUMB, RHOJ, ELAVL4, RGS11, POU4F2, HSPG2, CERS1, RPL10L, PHKG2, GRAPL, PPP2CA, RAG1, BUB1, MAPK11,
BIRC7, CFAP91, PIM3, RHEB, WHRN, KIF23, MAPK6, PTPN11, FMN2, RND3, EGFLAM, GDF7, EFNA4, DUSP2, ATP7B, NME8, HPCAL4, RGS3, GRIP2, RBPJ, IHH, CDC25C, CTNNB1, PTPN13, RERG,
DIRAS1, AXIN2, FKBP14, MAPK4, RHEBL1, DAAM2, FEM1A, FRS2, SHH, NOS2, BOLA2B, SLC38A8, SH3PXD2B, H1-8, PROP1, ARL5B, TP53RK, ODC1, MTMR8, DHX16, RGS9, DVL1, UBE2D2, RHOT1, FKBP10,
PLAG1, INHBA, BMP8B, MYD88, WNT8B, DUSP1, FBXO39, LOC102724560, SHC1, FRMPD2, HSPA1A, DCAF16, HSP90AB1, SLC6A5, ANKRD49, ANKRD65, RHOU, PLCB2, AKT3, LIN28A, RAD51C, HOXD1, DOK2, RAP1B, RND2,
AMH, DND1, MB, RRAS2, MYB, MAP3K12, PTPN12, USP32, SGK1, RAP2A, LEF1, TTN, INPP5D, PPP2R3B, NWD2, CLUH, INPPL1, SYNJ2, PAG1, FOXE1, PTPN1, RHBDL3, GDF5, APC2, DIRAS3,
PPP5D1P, ARL17A, EFNA5, GATA5, INPP5K, RASL10B, RAB2B, RSPO3, PDPK1, ZP1, ANKRA2, PAK4, ASB7, PATJ, ESRP1, CKS1B, XIAP, ARF6, PLCB1, RASL11A, ALPL, CHRNA7, PRKACA, DLG5, ENO1,
GSK3A, SASH3, CSNK1D, MKNK2, ZIC2, PTPRJ, MOSPD3, MAP3K4, PDZK1, SPNS1, SHANK1, TRIM42, LEFTY1, PPP4R3A, CAMK2A, CBLB, MAPKAPK5, PPP4C, PTTG1, SMAD5, ANKRD61, GRID2IP, UBE2C, WEE1, PPEF1,
STK32C, MYL7, LEFTY2, RGS21, YWHAZ, DAPK2, BTG4, RND1, INS, A1BG-AS1, ZIC3, VAPB, FOXA2, HSPA1L, TNNT2, PPM1E, PPM1N, RPS20, OXSR1, PRKACG, NEURL1, RAB14, PHKG1, SOX17, KIF20B,
TRIB3, MT-ND4, ATP5F1B, PSTPIP1, ANK1, RHOF, HSPA8, FOXI2, PDIK1L, RGS4, CAMK4, RAC1, H1-0, RGS19, DUSP16, PTPRF, CHRM2, SMAD4, WDR38, DNAH6, CDKL1, UBE2E1, MT-CO3, REM2, FKBP9,
PTPRQ, PTPN23, ACCSL, CHKA, GDF11, MYSM1, PTPRH, PLCD4, SBK2, NCAPG, EIF4G3, RPL39, CHEK2, IGHV3-43D, WAS, UBE2J1, DAPK3, CLDN4, NEK2, TRIM23, MT-CO2, LLGL2, PTPN21, BIRC6, NIM1K,
PDZD7, PLCH1, RPS6KB2, BRD3, STK17A, SAMD5, ATR, SEC23B, RABGEF1, SHANK2, ALG1L1P, KIF24, SP6, AURKB, DOK5, UAP1L1, CDK2, NAIP, ALG11, SMAD3, SHC4, XRCC3, PTPN7, SOX15, SH3PXD2A,
PTPRN, SBF2, YWHAE, PAIP1, ELAVL3, MT-ND3, STK16, TBKBP1, HSP90AA1, ACTG2, GYS2, IGHV4-38-2, WNT11, GAPDHS, FEM1C, CDK16, PLCZ1, NUAK1, FLII, NEK3, SPI1, LONRF2, CCNP, INS-IGF2, PLXNB2,
GRM4, SKI, CRKL, ARL11, SPTBN1, ANK2, IRS1, STK33, PAX5, STK38, RGS5, SYNJ1, PPP2CB, GRAP2, FIGLA, CDK7, YWHAG, NHERF1, PPP3CC, CCNB2, FRS3, ARL8A, PLCL1, PIGA, RGS7,
NCBP1, FSHR, FAM184B, RHOV, CD40, TNKS2, AKT1, FKBP4, MT-CYB, RRAD, TMPRSS4, VAV2, CSNK2A3, RHOC, OCRL, CDC34, PPEF2, SIAH2, USH2A, PTPN3, FKBP11, NHERF4, FKBP6, ZFYVE19, FEM1B,
LRRK2, MAD2L1, MAP2K6, VAV3, AXIN1, BDNF, EEPD1, FGF3, ERG, ARHGAP27, CDK9, ARL6, UBE2D3, DERL1, ABI3, TRAF7, PARN, SLC2A14, SHC3, B3GAT1, ALG1L2, PDP1, STK3, GAK, VENTX,
WASL, PADI6, ALG1, RPGR, FEV, UBE2N, BOLA2, DHRS9, SGK2, NUMBL, FKBPL, RFXANK, KLC3, CASKIN2, PTPN18, PPP2R5E, BRDT, CDKL2, ZNF451, KIF16B, NOBOX, EIF4E1B, TRRAP, STXBP6, IGF2,
SLC33A2, SACS, SCUBE2, CCNB1, STK32A, WNT3A, CDO1, KIF2C, RAP2B, CSNK2A2, HSP90B1, HECW2, KIF20A, PPP1R12B, INHBC, PIM2, ARF5, ARL15, UBE2G1, AKT2, DLX3, SOS1, ZNF618, SKP1, EIF4G2,
PROX1, CSNK2A1, PTPN9, RAB4A, PPP1CB, IGDCC3, ETNK1, YWHAH, PLCG2, VPREB1, SYNJ2BP, PTPRZ1, BUB1B-PAK6, MIB2, DNAJC27, IL16, IFT57, SFN, POMZP3, BMP10, NTF3, ALG2, ARL3, NEK1, GNB1,
EYS, FAM174C, NMRK1, MAPK8, SLC6A9, MAP3K15, TRIM21, ZAR1, GRB2, ZP2, FBXW11, MYOD1, NSUN7, ISL1, NRAS, RAB42, BMP3, DMC1, PKMYT1, MTMR10, STXBP5L, CDC42, CDK5, MAPK15, AURKA,
HELZ2, GEM, VAPA, FKBP3, GPN2, PTPRG, OR1E2, UBE2R2, RASL12, PPM1F, TUBGCP2, ATXN2, PSMD2, NLRP13, SOX3, BRD2, RPS6KB1, KIF13B, LAMTOR3, MIB1, ANKAR, CYTIP, BMP7, CFL1, PI4KB,
TEN1-CDK3, PPP5C, UBE2T, ITSN1, RGS18, PRKDC, ARL8B, ANK3, PRKAA1, MAGI3, OS9, PIM1, HACE1, MAP4K2, STK39, EDA, YWHAQ, VAV1, GDF9, FKBP5, PPP2R5C, ARHGEF39, RHOQ, STK26, TNIP3,
SCUBE1, APLNR, BMP4, MYC, RHOBTB1, GATA3, PTPRC, RAB25, SPNS2, SLC9C2, TGM7, SLC11A1, PPP1CC, MC1R, PPP4R3B, ATP6V0A1, DUSP10, FSD1L, RASD1, ANKEF1, DVL3, CAMK2D, TUBG1, MAP4K1, KRAS,
PTPRS, HSPBP1, TRPA1, RHOBTB3, TAMALIN, UBE2K, PABPC1L, PTPRE, RGS16, PTPRB, GYS1, PAX2, LCP1, PTPN6, SEC23A, SOS2, GATA4, RASL11B, GMNN, GNB4, AMBRA1, CDX4, PAK1, BMP2, CHCHD7,
HRAS, RHOT2, PSTPIP2, DOK3, SDR16C5, LNX2, IGF1, PUM1, TBX6, SLC30A1, CDK17, ZP4, TUBG2, YBX2, FOXI1, PDZD11, MAPK3, SMO, MRAS, SEBOX, UBE2Z, PTPN2, AHSA2P, GCM2, STK11,
PPP3CA, HOMER3, PARD3, DERL3, CDK14, KPNA2, MDK, ARL10, TGS1, ANKDD1A, ARL13B, MT-ATP6, GRAP, EFNA1, HIPK1, VANGL2, SH2D1A, UBE2U, SPNS3, ARRDC3, PTPRU, ZBTB2, BMP5, PPP1CA, RIT1,
DERL2, NOTCH1, STX19, KIF22, MAP2K3, FBXO43, MSI1, KIF1B, PTPRA, SYMPK, BAG2, NANOG, GDF3, ACTA2, KIF13A, SIL1, CRK, PARD3B, OTX2, RGS1, ARL4C, ATAD2B, RABL2A, SOX10, RAX,
UBTFL1, CDK18, POU5F1B, RABL2B, RAB12, PTPN4, RAP2C, MTMR4, TMEM242, PPM1A, UBE2I, MAPKAPK3, UAP1, PI4KA, STK38L, STXBP5, NEK7, SGTA, FOXB2, ATXN2L, GOPC, OR7E24, CCDC33, PPP2R5B, PAK3,
INPP5B, RGS14, CPTP, TNNC2, RGS13, RAB39A, RAD51D, GATA1, HSPA5, GSK3B, KLHDC2, ABI1, ATP7A, PPP2R3C, CRIPTO, PENK, UCK2, TGFB3, BIRC2, IGLL5, MAP3K8, RAB2A, ENO2, GSC, TENT2,
PLCD1, RAD51, JUP, MTMR12, SLC2A3, PTPRR, MAP3K6, MADD, SMG1, FOXA3, ZNF622, TAF7L, WDR64, PTPRK, FKBP1A, UBE2W, CELF1, DUSP7, GATA6, CDK10, MAP4K5, RALA, MAP2K2, FOXH1, RGS17,
MAP3K13, NEK6, ALDH1A2, PLCH2, SLC30A10, HSPA1B, FKBP1C, RAB4B, PDP2, CIB2, ANKRD53, MELK, TICAM2, PRKAA2, ARL1, ELF5, THRA, STK25, PPTC7, CDK6, DOK1, PTPN14, CDK2AP2, BRD4, CBLC,
TSSK3, ANKDD1B, DNAJC6, MTMR11, GAPDH, RGS2, POLE2, DIRAS2, OCM2, EFNB2, CAMK1G, FOXL2, PRKX, CDK2AP1, PLCL2, FN1, MAP2K4, EIF4G1, PRKACB, PP2D1, FKBP15, CAMK1, MED28, TGFB1, MAP4K3,
OOSP2, RAG2, INPP5J, MAPK13, PPP2R5A, FZD5, CAMK2G, HUNK, LRIT1, FMN1, SMAD2, LRIT3, NKPD1, MPDZ, PARD6A, SAMSN1, KCNIP4, RGS8, MOSPD1, RRAS, ZP3, RHOG, IRS4, CASK, TAB1,
FMNL1, MAP2K7, PIK3C2G, PPP6C, BTRC, CYLD, POLR1B, RERGL, TRAF3, ANKRD60, HGS, VPS35, MAP2K5, PIK3C2A, RGS10, ANKRD44, UCK1, CDK3, SHC2, RHOD, RPS27A, PHLPP2, PSKH1, RAB39B, INHA,
ARL4D, DAB2, SOX2, FKBP2, PPM1B, RESP18, BIRC5, KCNK18, MAFB, CFC1B, GBA1, GDF6, PARD6G, LNX1, CAPRIN2, GSX1, POU5F1, CHEK1, RALB, PRICKLE1, KIDINS220, RHOA, MYLK4, NSF, MSTN,
PTPN22, FOXA1, PKM, KIF1A, FLI1, PUM2, MAPK7, MRPL16, MAPK9, RHOH, NF1, UBE2D4, TRIB2, MAPK10, DLX2, SLC33A1, PKLR, STK40, DOK4, EFNA3, CCNA1, FKBP7, KIF2B, MAP3K5, PLCD3,
NGF, IGHV3-15, TSSK6, EARS2, BTG2, DOK6, MCM3, IRS2, PTPRM, STK4, FOS, PTPN5, MAPK14, NLRP5, TAF7, CHRM4, INPP5E, GRIP1, KIF11, AGRN, SOBP, RGS20, PTPRD, EFNB3, EBLN1,
WNT8A, AGT, PLCE1, EIF4EBP2, INHBB, UBE2D1, INHBE, CELF2, APC, SLC6A7, CDC20, RTN4RL2, DSTN, NR6A1, TNKS, FKBP8, PAK2, MAPK12, KIFC3, PLCG1, TRIB1, ILKAP, BMP15, PPM1G, AURKC,
PLCB4, ARF1, CHRFAM7A, LLGL1, PPP3CB, PPM1D, ZAR1L, ZFYVE1, NHERF2, LRGUK, IRAK4, CAMK1D, UBE2L3, RIT2, PDZD2, PPP2R5D, MTOR, MT-ND6, FRAT1, BPTF, ASZ1, CHKB, CFL2, FRAT2, UBE2O,
DUSP8, ERAS, GDF1, RAC3, USH1C, NKX2-4, DOK7, PIDD1, DUSP9, UBE2B, UGP2, CBARP, FGF8, NODAL, RASL10A, ARF3, NMRK2, MT-ND2, ZGLP1, INVS, CHRD, ANKRD17, GATA2, DAZL, LDHA,
TBXT, PASK, RHOB, NUAK2, GDF2, RASD2, PPP1R12A, PVALB, ARL4A, N4BP3, UBE2L6, OR1N1, CDK15, KIAA1614, DHH, KIF2A, STK24, ASB6, PTPRO, MAPK1, DAAM1, CDK4, WEE2, RHOBTB2, PPM1K,
CPLANE2, LDHB, PIK3C2B, UCKL1, PAX8, CLIP4, CFC1, FOXN4, NEURL1B, BIRC8, BIRC3, SLC9A7, PSKH2, BMP8A, EFNA2, GDF10, EFCAB11, SGK3, CDKL4, HSF2, MLPH, STIP1, TP53, ACTL6A, OR2M3,
STYXL1, TSSK4, ANKRD22, ARL16, RAP1A, CSNK2B, PDC, ARF4, LAP3, ANKHD1, PPM1L, PRLR, ADGRA3, TGFB2, ARL5A, SLC11A2, SNCB, STK17B, KDM6A, FOXD3, ARL9, REM1, LCORL, NTF4, MAPKAPK2,
MT-CO1, PAK5, SH3BP5L, EVX1, ULK3, EGR2, RAC2, PTPRT, PIK3C3, PNCK, STK32B, ITSN2, PALS1, RGS6, EFNB1, RAD51B, MAP3K14, SMAD1, TSSK2, TRIM77, SH2D1B, UBE2E2, ABI2, BMP6, ARL17B,
RAB11B, ANKRD45, ANKLE1, RPL10, RAB11A, KDM6B, KRTAP19-8, RGS12, FYN, GAS7, TRAF1, FKBP1B, ACTA1, DVL2, PLCB3, UBE2A, ERLEC1, ACTC1, PPP2R3A, PTPRN2, STOML1, KPNA7, RNASEL, CD4, SASH1,
CDC25A, IGHV3-11, ARL14, TRAP1, PTPN20, CDK1, MAP2K1, BTG3, UBE2E3, CPEB1, CREM, YWHAB

Kinase: MOS (MOS proto-oncogene, serine/threonine kinase)
